Gene set: hirschsprung's disease
Species: Homo sapiens
Database: Harmonizome dataset DISEASES Curated Gene-Disease Association Evidence Scores
Description: A megacolon that is characterized by a blockage of the large intestine due to improper muscle movement in the bowel. (Human Disease Ontology, DOID_10487)
Set type: disease
Association: gene-disease associations by integrating evidence from manual literature curation
Measurement: association by literature curation

Genes (13):
- CCDC6 (coiled-coil domain containing 6)
- ECE1 (endothelin converting enzyme 1)
- EDN3 (endothelin 3)
- EDNRB (endothelin receptor type B)
- GDNF (glial cell derived neurotrophic factor)
- KIFBP (kinesin family binding protein)
- L1CAM (L1 cell adhesion molecule)
- NRG1 (neuregulin 1)
- NRTN (neurturin)
- PCM1 (pericentriolar material 1)
- RET (ret proto-oncogene)
- SOX10 (SRY-box transcription factor 10)
- ZEB2 (zinc finger E-box binding homeobox 2)
